# neutrophil homeostasis

Organism: Rattus norvegicus
Source: Gene Ontology annotations
Aspect: biological process
Evidence codes: IMP mutant phenotype; ISO sequence orthology

The process of regulating the proliferation and elimination of neutrophils such that the total number of neutrophils within a whole or part of an organism is stable over time in the absence of an outside stimulus.

Genes annotated directly (3):
- Csf1r (colony stimulating factor 1 receptor): involved in, IMP PMID:18434589; IMP PMID:18987110; IMP PMID:21519331; IMP PMID:24056626
- Mpl (MPL proto-oncogene, thrombopoietin receptor): involved in, IMP PMID:10606160
- Btk (Bruton tyrosine kinase): involved in, IMP PMID:32484067

Genes annotated directly: acts upstream of or within, ISO (7):
Cfh Mecom Pde4b Jam3 Fam3d Tspan9 C5

Genes annotated directly: involved in, ISO (4):
Anxa1 Mthfd1 Mthfd1-ps1 Sh2b3

Further genes annotated to more specific terms (9):
- Axl (Axl receptor tyrosine kinase)
- Ccr2 (C-C motif chemokine receptor 2)
- Hcar2 (hydroxycarboxylic acid receptor 2)
- Hmgb1 (high mobility group box 1)
- Ifng (interferon gamma)
- Il6 (interleukin 6)
- Itgam (integrin subunit alpha M)
- Mertk (MER proto-oncogene, tyrosine kinase)
- Xkr8 (XK related 8)

Identifier: GO:0001780
Parent terms: is a leukocyte homeostasis; is a myeloid cell homeostasis
Child terms with annotated genes: neutrophil apoptotic process (4); neutrophil clearance (6)
